Organism: Mus musculus
Source: miEAA, GO Annotations indirect mature

microRNAs (181):
mmu-let-7f-5p mmu-miR-3471 mmu-miR-7a-5p mmu-miR-31-5p mmu-miR-668-3p mmu-miR-222-3p mmu-miR-466i-3p mmu-miR-466c-3p mmu-miR-138-5p mmu-miR-30e-5p mmu-miR-136-5p mmu-miR-34b-5p mmu-miR-7b-5p mmu-miR-101b-3p mmu-miR-297a-5p mmu-miR-5101 mmu-miR-541-5p mmu-miR-1943-5p mmu-miR-764-5p mmu-miR-202-3p mmu-miR-181a-5p mmu-miR-425-5p mmu-miR-466d-3p mmu-miR-3064-5p mmu-miR-669c-5p
mmu-miR-20a-5p mmu-miR-125a-3p mmu-miR-200c-3p mmu-miR-381-3p mmu-miR-706 mmu-miR-3105-3p mmu-miR-384-3p mmu-miR-1912-3p mmu-miR-3072-3p mmu-miR-146a-5p mmu-miR-292a-5p mmu-let-7a-5p mmu-miR-101a-3p mmu-miR-410-5p mmu-miR-466o-3p mmu-miR-883b-3p mmu-miR-106a-5p mmu-miR-1958 mmu-miR-3085-3p mmu-miR-344e-3p mmu-miR-3093-5p mmu-miR-466b-3p mmu-miR-297b-3p mmu-miR-692 mmu-miR-3076-5p
mmu-miR-124-3p mmu-miR-466a-3p mmu-miR-126a-3p mmu-let-7g-5p mmu-miR-155-5p mmu-miR-98-5p mmu-miR-758-3p mmu-miR-141-3p mmu-miR-221-3p mmu-miR-466m-3p mmu-miR-509-5p mmu-miR-322-5p mmu-miR-181b-5p mmu-miR-410-3p mmu-miR-882 mmu-miR-1199-5p mmu-miR-3065-5p mmu-miR-1894-5p mmu-miR-200a-3p mmu-miR-467f mmu-let-7d-5p mmu-miR-3082-5p mmu-miR-93-5p mmu-let-7b-5p mmu-miR-320-3p
mmu-miR-568 mmu-miR-223-3p mmu-miR-499-5p mmu-miR-1195 mmu-miR-343 mmu-miR-1906 mmu-miR-345-3p mmu-let-7i-5p mmu-miR-20b-5p mmu-miR-26a-5p mmu-miR-1961 mmu-miR-9-5p mmu-miR-466e-3p mmu-miR-342-3p mmu-miR-125a-5p mmu-miR-497a-5p mmu-miR-466l-5p mmu-miR-429-3p mmu-miR-3104-3p mmu-miR-193b-3p mmu-miR-129-1-3p mmu-miR-3089-5p mmu-miR-199a-5p mmu-miR-759 mmu-miR-3967
mmu-miR-344d-3p mmu-miR-24-3p mmu-miR-3089-3p mmu-miR-3474 mmu-miR-16-5p mmu-miR-1194 mmu-miR-15a-5p mmu-miR-200b-3p mmu-miR-33-5p mmu-miR-15b-5p mmu-let-7e-5p mmu-miR-665-3p mmu-miR-3102-3p mmu-miR-377-3p mmu-miR-466k mmu-miR-190a-5p mmu-miR-185-5p mmu-miR-362-3p mmu-miR-674-5p mmu-miR-122-5p mmu-miR-3473d mmu-miR-741-3p mmu-miR-743a-3p mmu-miR-351-5p mmu-miR-1b-5p
mmu-miR-804 mmu-miR-144-3p mmu-miR-669n mmu-miR-129-5p mmu-miR-324-3p mmu-miR-2861 mmu-miR-1954 mmu-miR-690 mmu-miR-29a-3p mmu-miR-374b-5p mmu-miR-3473a mmu-miR-1969 mmu-miR-539-3p mmu-miR-743b-3p mmu-miR-466p-3p mmu-miR-5135 mmu-miR-1264-3p mmu-miR-3091-3p mmu-miR-3473c mmu-miR-150-5p mmu-miR-17-3p mmu-miR-19b-3p mmu-miR-466i-5p mmu-miR-669f-3p mmu-miR-1192
mmu-miR-29c-3p mmu-miR-29b-3p mmu-miR-3086-3p mmu-miR-466f-3p mmu-miR-149-5p mmu-miR-369-3p mmu-miR-880-3p mmu-miR-5121 mmu-miR-195a-5p mmu-miR-125b-5p mmu-miR-340-5p mmu-miR-467g mmu-miR-139-3p mmu-miR-129-2-3p mmu-miR-186-5p mmu-miR-335-3p mmu-miR-290a-5p mmu-miR-142a-3p mmu-miR-17-5p mmu-let-7c-5p mmu-miR-362-5p mmu-miR-466d-5p mmu-miR-194-5p mmu-miR-143-3p mmu-miR-329-3p
mmu-miR-1907 mmu-miR-139-5p mmu-miR-495-3p mmu-miR-301b-3p mmu-miR-743b-5p mmu-miR-883a-3p

microRNA set: regulation of cell shape (GO:0008360)
